Organism: Danio rerio
Source: Gene Ontology annotations
Aspect: molecular function
Evidence codes: IBA biological aspect of ancestor

Genes annotated directly (3):
- pdgfaa: enables, IBA
- pdgfc: enables, IBA
- pdgfbb: enables, IBA

GO term: platelet-derived growth factor receptor binding
Binding to a platelet-derived growth factor receptor.
Identifier: GO:0005161
Synonyms: PDGF receptor binding; PDGFR binding
Parent terms: is a growth factor receptor binding
